Organism: Homo sapiens
Source: Enrichr library UK Biobank GWAS v1
Set type: genes mapped to variants associated with a trait
Resource: https://www.ukbiobank.ac.uk/tag/gwas/

Genes (311):
OPN1SW, MMS22L, ESR1, SPRY2, TMTC2, ADD3, ARMC1, MACROD2, PDIA6, MEF2C, KLC1, TKT, ZFTRAF1, KCNJ4, NFIB, HPS6, SLC3A1, PENK, TFDP2, ZCCHC14, FRRS1L, PIK3C3, GPM6A, PC, SORCS3,
TET2, GATB, CELF4, POU3F2, REEP3, DISP3, ERCC4, MDFIC, GRID2, DBN1, ACP3, SDCCAG8, CENPW, EPCIP-AS1, CADM2, GABRA3, CRHR1, PCGF3, ARHGAP15, CDH4, WNT3, RGS2, GADD45G, ZNF608, KCNN2,
VWC2, RNF168, TSHZ3, ZFHX4, ARID1B, MAP4, RAPGEF2, NFKBIL1, DMAP1, CAMKMT, DPYD, COXFA4, SETBP1, CCDC18, UPK1A, NUDT12, CTNNA3, EPN2, MDM4, CELF2, ELOVL7, MLN, SYPL2, CPNE7, FOXO6,
RPS26, GRIK4, DAGLA, RNF144B, DNAH11, NWD2, SEMA6D, FST, H2AC12, ESRRG, FASTKD5, FOXA2, NOL4, FGF13, MAGI1, MYO18B, GABRG1, KCNA4, CITED2, MGST2, GABRG3, POM121C, TYW3, FBXL20, EYS,
GRIA4, GALNTL6, SOX5, KCNC4, ANAPC4, PIK3R2, GULP1, RERG, TG, FAM120AOS, SLC20A2, RIMS2, NOX3, FANCL, RASGEF1B, RALYL, TEX13A, NGEF, DOCK3, RBM23, PCDH17, HTR1A, NOP14, LENG8, SP4,
BCAR3, NOVA1, CENPC, PDE1C, DNAJC19, IP6K1, PRRT1, PCCA, CAMTA1, TMEM151A, NR2F1, LINC01551, ADCY1, TTC29, DPY19L3, PSMD7, LUZP2, PPARGC1A, BNIP3, IKZF4, CACNA2D2, MED27, CSRNP3, FGF8, SND1,
STMND1, HLA-DQA1, LONRF1, GANAB, ELAVL2, KMT2D, PTPRF, BARHL2, TNRC6A, ZSWIM6, TENM4, PLK2, NRXN1, SCAF4, ATXN2L, IP6K2, RYBP, NEGR1, FOXP1, LRRIQ3, ATF7IP, TECRL, TENM2, CDH13, ZNF804A,
PROCR, PRKAR2A, H1-3, CYRIB, LRP1B, MAPKAP1, LRRN2, CDH9, SP9, FKBPL, POU3F3, ZCWPW1, RAD54B, COX5B, ARL17B, AJUBA, RGS7BP, RBMS1, SPAG16, AMD1, TANK, VSTM2A, TTLL11, GRK4, LONRF2,
STUB1, SAMD9, PITPNM2, SERGEF, PJA1, COA8, NSUN3, ARHGAP12, GRB10, OR2B6, FAM178B, EDEM3, SDK1, ETV6, ACTN1, TRMT61A, NRBF2, CKM, RAB38, ATXN1L, TMEFF2, LYL1, PLCL1, FAM186B, USP4,
ERBB4, TSLIG3A, TBCE, GLCCI1, MIR646HG, CASP12, AFF3, ARFGAP3, TLE4, STK24, MAN2A1, SALL1, JARID2, FPGT, SMARCA2, CDH11, BNIP3L, PKP4, RBFOX1, CACNA1H, TEAD1, CNGB3, FOXO3, PURG, MAD1L1,
LSAMP, RBL2, SLC39A8, BTBD9, PRKAG2, RIOK3, SMIM20, STK4, ADGRB2, CAMK1D, MICB, ETNK1, BCL11A, KCTD16, FNIP2, DIPK2A, HERC4, DCC, ASIC2, PDE4D, SBNO1, GPD2, LHFPL3, EXT1, ERICH1,
EIF3C, IHO1, METTL15, EXOC4, RARS2, ACVR2A, CALN1, TCF4, HLA-G, RERE, CBX5, PSCA, PPP2R2D, NRSN1, IL1RAPL2, CNTN5, MST1R, ZNF536, CETN3, CACNA1I, H2AC7, GBF1, SPHKAP, NMUR2, RBM33,
PPP1R3C, PIK3R1, LPCAT4, CEP57, ROPN1, RHOA, ABCA13, INTS2, PDE4C, TMPRSS15, ASCC2

Gene set: College/university degree 6138 1
